# long-chain fatty acid biosynthetic process

Organism: Escherichia coli K-12
Source: Gene Ontology annotations
Aspect: biological process
Evidence codes: NAS non-traceable author statement

The chemical reactions and pathways resulting in the formation of a long-chain fatty acid. A long-chain fatty acid has an aliphatic tail containing 13 to 22 carbons.

Genes annotated directly (2):
- accA (acetyl-CoA carboxyltransferase subunit alpha): acts upstream of or within, NAS PMID:18156466
- accD (acetyl-CoA carboxyltransferase subunit beta): acts upstream of or within, NAS PMID:18156466

Identifier: GO:0042759
Synonyms: long-chain fatty acid anabolism; long-chain fatty acid biosynthesis; long-chain fatty acid formation; long-chain fatty acid synthesis
Parent terms: is a long-chain fatty acid metabolic process; is a fatty acid biosynthetic process
